Organism: Homo sapiens
Source: Enrichr library PFOCR Pathways 2023
Set type: genes read from a pathway figure of a published paper
Resource: https://pfocr.wikipathways.org/

Genes (9):
ME1, RPIA, RPE, HK1, KRAS, MYC, LDHA, GOT1, GFPT1

Gene set: PMC4762423 F1
Study: PMC4762423
